# PCWH syndrome

Organism: Danio rerio
Source: Alliance of Genome Resources disease annotations
Evidence codes: IEA electronic annotation

A syndrome that is characterized by the association of the features of Waardenburg-Shah syndrome (sensorineural hearing loss, pigmentary abnormalities and Hirschsprung disease; see this term) with neurological features, including: neonatal hypotonia, intellectual deficit (of variable severity), nystagmus, progressive spasticity, ataxia and epilepsy, and has material basis in heterozygous mutation in the SRY-box 10 (SOX10) gene on chromosome 22q13.

Associated genes (2):
- sox10 (SRY-box transcription factor 10): implicated via orthology, IEA based on SOX10 (Hsa), Sox10 (Mmu); IEA based on SOX10 (Hsa)
- mpz (myelin protein zero): implicated via orthology, IEA based on Mpz (Mmu)

Identifier: DOID:0090111
Synonyms: neurologic Waardenburg-Shah syndrome; PCWH; Peripheral demyelinating neuropathy-central dysmyelinating leukodystrophy-Hirschsprung disease-Waardenburg syndrome; Peripheral Demyelinating Neuropathy, Central Dysmyelination, Waardenburg Syndrome, and Hirschsprung Disease; Waardenburg-Shah syndrome, neurologic variant
Parent terms: is a Hirschsprung's disease; is a polyneuropathy; is a Nervous System Heredodegenerative Disorders; is a Waardenburg syndrome
